Organism: Homo sapiens
Source: GenCC gene-disease validity submissions

Genes (1):
- WFS1 (wolframin ER transmembrane glycoprotein): strong (autosomal recessive, Genomics England PanelApp); strong (autosomal recessive, Labcorp Genetics (formerly Invitae)) PMID:243330 PMID:251462; strong (autosomal recessive, PanelApp Australia) PMID:25211237 PMID:33693650

Disease: Wolfram syndrome 1
Identifier: MONDO:0009101
